regulation of heart rate by cardiac conduction
Homo sapiens, Harmonizome dataset GO Biological Process Annotations

A cardiac conduction process that modulates the frequency or rate of heart contraction. (Gene Ontology, GO_0086091)

Link: http://amigo.geneontology.org/amigo/term/GO:0086091
Set type: biological process
Association: gene-biological process associations from curated gene annotations
Measurement: association by literature curation

Genes (26):
AKAP9 ANK2 CACNA1D CAMK2D CAV1 CTNNA3 DSC2 DSG2 DSP GJA5 HCN4 JUP KCNA5 KCNE1 KCNE2 KCNE5 KCNH2 KCNJ2 KCNQ1 PKP2 SCN1B SCN2B SCN3B SCN4B SCN5A
YWHAE
